Organism: Drosophila melanogaster
Source: Alliance of Genome Resources curated wild-type expression

Genes expressed here (1):
- tx (taxi): (third instar larval stage, in situ reporter) PMID:26794680

Structure: vch1/vch2 ventral attachment cell
Cell that anchors the proximal parts of the larval vch1 and vch2 dendrites (Halachmi et al., 2016). Unlike a scolopidial ligament cell, it does not enwrap the cell bodies of the vch1/vch2 sensory neurons, only the proximal to medial parts of the dendrites and it does not appear to belong to either the vch1 or vch2 lineage (Halachmi et al., 2016).
Identifier: FBbt:00049596
Synonyms: VA cell; vchA/vchB ventral attachment cell
Parent terms: is a sensory organ cell
